Organism: Gallus gallus
Source: Gene Ontology annotations
Aspect: biological process
Evidence codes: IBA biological aspect of ancestor; IEA electronic annotation

Genes annotated directly (2):
- NR3C1 (nuclear receptor subfamily 3 group C member 1): involved in, IEA
- VPS54 (VPS54 subunit of GARP complex): involved in, IEA

Genes annotated directly: involved in, IBA (19):
GRIA4, GRID2, GRIK4, KBP, GRIK1, GRIN3A, CNIH2, GRIN3B, LOC415414, SLC17A8, GRIA2, GRIN2B, A0A8V0Y343, GRIK3, GRIA1, UNC13A, GRIN2C, CACNB4, NAPB

GO term: synaptic transmission, glutamatergic
The vesicular release of glutamate from a presynapse, across a chemical synapse, the subsequent activation of glutamate receptors at the postsynapse of a target cell (neuron, muscle, or secretory cell) and the effects of this activation on the postsynaptic membrane potential and ionic composition of the postsynaptic cytosol. This process encompasses both spontaneous and evoked release of neurotransmitter and all parts of synaptic vesicle exocytosis. Evoked transmission starts with the arrival of an action potential at the presynapse.
Identifier: GO:0035249
Synonyms: glutamatergic synaptic transmission
Parent terms: is a chemical synaptic transmission
